Organism: Homo sapiens
Source: Alliance of Genome Resources disease annotations
Evidence codes: IAGP association of genotype and phenotype

Associated genes (1):
- ACAN (aggrecan): implicated, IAGP PMID:16080123; IAGP

Disease: spondyloepiphyseal dysplasia Kimberley type
A spondyloepiphyseal dysplasia that has material basis in heterozygous mutation in the ACAN gene on chromosome 15q26.1.
Identifier: DOID:0112282
Synonyms: SEDK
Parent terms: is a autosomal dominant disease; is a spondyloepiphyseal dysplasia
